Thoracic aortic aneurysm
Homo sapiens, Human Phenotype Ontology gene annotations

An abnormal localized widening (dilatation) of the thoracic aorta.

Identifier: HP:0012727
Parent terms: is a Aortic aneurysm
Child terms with annotated genes: Aortic root aneurysm (76); Descending thoracic aorta aneurysm (20); Ascending tubular aorta aneurysm (30); Aortic arch aneurysm (43)

Genes with this phenotype in their diseases (9):
- ACTA2 (actin alpha 2, smooth muscle): multisystemic smooth muscle dysfunction syndrome (OMIM:613834, 5/5); aortic aneurysm, familial thoracic 6 (OMIM:611788)
- AEBP1 (AE binding protein 1): Ehlers-Danlos syndrome, classic-like, 2 (OMIM:618000, 1/4)
- ATP6V1E1 (ATPase H+ transporting V1 subunit E1): autosomal recessive cutis laxa type 2C (OMIM:617402, 1/4)
- B3GALT6 (beta-1,3-galactosyltransferase 6): B3GALT6-related spondylodysplastic Ehlers-Danlos syndrome (ORPHA:536467, occasional)
- LOX (lysyl oxidase): aortic aneurysm, familial thoracic 10 (OMIM:617168, 2/10)
- MFAP5 (microfibril associated protein 5): aortic aneurysm, familial thoracic 9 (OMIM:616166)
- MYH11 (myosin heavy chain 11): megacystis-microcolon-intestinal hypoperistalsis syndrome 2 (OMIM:619351, 1/1); aortic aneurysm, familial thoracic 4 (OMIM:132900, 5/16)
- SMAD2 (SMAD family member 2): Loeys-Dietz syndrome 6 (OMIM:619656, 10/15); congenital heart defects, multiple types, 8, with or without heterotaxy (OMIM:619657, 2/4)
- SMAD3 (SMAD family member 3): aneurysm-osteoarthritis syndrome (OMIM:613795, 28/39)

Further genes annotated to more specific terms (121):
- BAZ1B (bromodomain adjacent to zinc finger domain 1B)
- GTF2IRD2 (GTF2I repeat domain containing 2)
- PGM3 (phosphoglucomutase 3)
- BUD23 (BUD23 rRNA methyltransferase and ribosome maturation factor)
- GANAB (glucosidase II alpha subunit)
- PIGN (phosphatidylinositol glycan anchor biosynthesis class N)
- VPS37D (VPS37D subunit of ESCRT-I)
- NKAP (NFKB activating protein)
- BRF1 (BRF1 general transcription factor IIIB subunit)
- MYPN (myopalladin)
- FBN1 (fibrillin 1)
- IL12B (interleukin 12B)
- GTF2IRD1 (GTF2I repeat domain containing 1)
- ROBO4 (roundabout guidance receptor 4)
- LYN (LYN proto-oncogene, Src family tyrosine kinase)
- ERCC6 (ERCC excision repair 6, chromatin remodeling factor)
- EFEMP2 (EGF-like fibulin extracellular matrix protein 2)
- FOXE3 (forkhead box E3)
- MID1 (midline 1)
- CASZ1 (castor zinc finger 1)
- COL5A1 (collagen type V alpha 1 chain)
- ELN (elastin)
- DNAJC30 (DnaJ heat shock protein family (Hsp40) member C30)
- MMP23B (matrix metallopeptidase 23B)
- ENG (endoglin)
- ALG9 (ALG9 alpha-1,2-mannosyltransferase)
- ABL1 (ABL proto-oncogene 1, non-receptor tyrosine kinase)
- METTL27 (methyltransferase like 27)
- TGFBR3 (transforming growth factor beta receptor 3)
- SMAD4 (SMAD family member 4)
- NKX2-5 (NK2 homeobox 5)
- FBN2 (fibrillin 2)
- PTBP1 (polypyrimidine tract binding protein 1)
- SKI (SKI proto-oncogene)
- KLHL20 (kelch like family member 20)
- GATA5 (GATA binding protein 5)
- CARS1 (cysteinyl-tRNA synthetase 1)
- PKD2 (polycystin 2, transient receptor potential cation channel)
- THSD4 (thrombospondin type 1 domain containing 4)
- CHD7 (chromodomain helicase DNA binding protein 7)
- AFF4 (ALF transcription elongation factor 4)
- NOTCH1 (notch receptor 1)
- IFT140 (intraflagellar transport 140)
- COL5A2 (collagen type V alpha 2 chain)
- EIF4H (eukaryotic translation initiation factor 4H)
- PRKG1 (protein kinase cGMP-dependent 1)
- ALDH1A2 (aldehyde dehydrogenase 1 family member A2)
- ANGPTL6 (angiopoietin like 6)
- LIMK1 (LIM domain kinase 1)
- HNRNPK (heterogeneous nuclear ribonucleoprotein K)
- BGN (biglycan)
- TGFBR2 (transforming growth factor beta receptor 2)
- TPM3 (tropomyosin 3)
- TGFB3 (transforming growth factor beta 3)
- SLC2A10 (solute carrier family 2 member 10)
- DHRS3 (dehydrogenase/reductase 3)
- NEK8 (NIMA related kinase 8)
- PDPN (podoplanin)
- SPECC1L (sperm antigen with calponin homology and coiled-coil domains 1 like)
- TPM2 (tropomyosin 2)
- KCNAB2 (potassium voltage-gated channel subfamily A regulatory beta subunit 2)
- STX1A (syntaxin 1A)
- KANSL1 (KAT8 regulatory NSL complex subunit 1)
- DNMT3A (DNA methyltransferase 3 alpha)
- THSD1 (thrombospondin type 1 domain containing 1)
- KCNH1 (potassium voltage-gated channel subfamily H member 1)
- CLIP2 (CAP-Gly domain containing linker protein 2)
- SEMA3E (semaphorin 3E)
- COL3A1 (collagen type III alpha 1 chain)
- TMEM270 (transmembrane protein 270)
- FLNA (filamin A)
- PAN2 (poly(A) specific ribonuclease subunit PAN2)
- RFC2 (replication factor C subunit 2)
- FBLN5 (fibulin 5)
- FKBP6 (FKBP prolyl isomerase family member 6 (inactive))
- ATP6V1A (ATPase H+ transporting V1 subunit A)
- LUZP1 (leucine zipper protein 1)
- GJA8 (gap junction protein alpha 8)
- PKD1 (polycystin 1, transient receptor potential channel interacting)
- IPO8 (importin 8)
- PRDM16 (PR/SET domain 16)
- MED12 (mediator complex subunit 12)
- TBL2 (transducin beta like 2)
- B3GAT3 (beta-1,3-glucuronyltransferase 3)
- MAT2A (methionine adenosyltransferase 2A)
- THBS2 (thrombospondin 2)
- RAP1B (RAP1B, member of RAS oncogene family)
- HEY2 (hes related family bHLH transcription factor with YRPW motif 2)
- BICC1 (BicC family RNA binding protein 1)
- MYLK (myosin light chain kinase)
- GJA5 (gap junction protein alpha 5)
- ZMPSTE24 (zinc metallopeptidase STE24)
- TGFB2 (transforming growth factor beta 2)
- COL1A2 (collagen type I alpha 2 chain)
- LMNA (lamin A/C)
- RERE (arginine-glutamic acid dipeptide repeats)
- ATXN7L3 (ataxin 7 like 3)
- COL1A1 (collagen type I alpha 1 chain)
- HSPG2 (heparan sulfate proteoglycan 2)
- EMILIN1 (elastin microfibril interfacer 1)
- ATP2B1 (ATPase plasma membrane Ca2+ transporting 1)
- CHST3 (carbohydrate sulfotransferase 3)
- FMR1 (fragile X messenger ribonucleoprotein 1)
- NPR3 (natriuretic peptide receptor 3)
- PPP1CB (protein phosphatase 1 catalytic subunit beta)
- ALG5 (ALG5 dolichyl-phosphate beta-glucosyltransferase)
- NODAL (nodal growth differentiation factor)
- GABRD (gamma-aminobutyric acid type A receptor subunit delta)
- SPEN (spen family transcriptional repressor)
- UBE4B (ubiquitination factor E4B)
- SMAD6 (SMAD family member 6)
- TGFBR1 (transforming growth factor beta receptor 1)
- NCF1 (neutrophil cytosolic factor 1)
- DNAJB11 (DnaJ heat shock protein family (Hsp40) member B11)
- GTF2I (general transcription factor IIi)
- MLX (MAX dimerization protein MLX)
- HLA-B (major histocompatibility complex, class I, B)
- ADAMTS19 (ADAM metallopeptidase with thrombospondin type 1 motif 19)
- ERCC8 (ERCC excision repair 8, CSA ubiquitin ligase complex subunit)
- ZFX (zinc finger protein X-linked)
- PRKCZ (protein kinase C zeta)
